cytidine kinase activity
Dictyostelium discoideum, Gene Ontology annotations

Catalysis of the reaction: ATP + cytidine = ADP + CMP.

Identifier: GO:0043771
Parent terms: is a nucleoside kinase activity
Aspect: molecular function
Evidence codes: IEA electronic annotation

Genes annotated directly: enables, IEA (4):
udkA udkB udkC udkD
